AHNAK (Homo sapiens): relations recorded in MSigDB transcription factor motif sets

AHNAK has its expression controlled by ATF2; CEBPA; DDIT3; EGR2; EGR4; FOXA1; FOXF2; HNF1A; LEF1; MAFG; MAZ; MEF2A; MYB; NFE2L1; NFIL3; PAX4; SP1; SP3; TFAP2A; TLX2; TP53.